Relations of Homo sapiens SEMA5A in MSigDB transcription factor motif sets, through Pathway Commons

SEMA5A has its expression controlled by E2F1; TFDP1; ZEB1.